GO term: single-stranded 3'-5' DNA helicase activity
Species: Drosophila melanogaster
Database: Gene Ontology annotations
Description: Catalysis of the reaction: ATP + H2O = ADP + phosphate, in the presence of single-stranded DNA; drives the unwinding of the DNA helix in the direction 3' to 5'.
Identifier: GO:1990518
Parent terms: is a single-stranded DNA helicase activity; is a 3'-5' DNA helicase activity
Aspect: molecular function
Evidence codes: IBA biological aspect of ancestor; ISS sequence or structural similarity

Genes annotated directly (2):
- Mcm6 (Minichromosome maintenance 6): contributes to, IBA
- mus301 (mutagen-sensitive 301): enables, ISS
